Structure: int9L
Species: Caenorhabditis elegans
Database: WormBase anatomy annotations
Description: post-embryonic, binucleated int9L.
Identifier: WBbt:0008237
Parent terms: is a intestinal cell; is a syncytium

Genes expressed here (2):
- mir-240 (ncRNA): WBPaper00041724
- mir-786 (ncRNA): WBPaper00041724
